absent lymph node germinal center
Mus musculus, Mouse Genome Informatics, Mammalian Phenotype annotations of single-gene genotypes

absence of the area of the lymph node secondary follicle where antigen-activated B-cell blasts are stimulated by antigens and proliferate, with the immunoglobulin genes undergoing somatic hypermutation, before the cells migrate away as plasma cells or memory cells

Identifier: MP:0008523
Synonyms: absent lymph node germinal centre
Parent terms: is a abnormal lymph node germinal center morphology

Genes whose perturbation gives this phenotype (8):
- Pou2af1 (POU domain, class 2, associating factor 1): Pou2af1<tm1Rgr>/Pou2af1<tm1Rgr> PMID:8849728
- Irf4 (interferon regulatory factor 4): Irf4<tm1Mak>/Irf4<tm1Mak> PMID:8999800
- Tnf (tumor necrosis factor): Tnf<tm1Sek>/Tnf<tm1Sek> PMID:9426403
- Traf2 (TNF receptor-associated factor 2): Traf2<tm1Mak>/Traf2<tm1Mak> PMID:9390694
- Nfkb2 (nuclear factor of kappa light polypeptide gene enhancer in B cells 2, p49/p100): Nfkb2<tm2Brv>/Nfkb2<tm2Brv> PMID:9432976
- Bcl6 (B cell leukemia/lymphoma 6): Bcl6<tm1Rdf>/Bcl6<tm1Rdf> PMID:9171827; Bcl6<tm2Rdf>/Bcl6<tm2Rdf> PMID:9171827
- Unc13d (unc-13 homolog D): Unc13d<Jinx>/Unc13d<Jinx> PMID:17420270
- Cd40lg (CD40 ligand): Cd40lg<tm1Imx>/Y PMID:7964465
